# PMC7782843 F1

Organism: Homo sapiens
Source: Enrichr library PFOCR Pathways 2023
Set type: genes read from a pathway figure of a published paper
Resource: https://pfocr.wikipathways.org/

Genes (20):
- ARAF (A-Raf proto-oncogene, serine/threonine kinase)
- BCL2 (BCL2 apoptosis regulator)
- HSF1 (heat shock transcription factor 1)
- GCK (glucokinase)
- ATF2 (activating transcription factor 2)
- MAK (male germ cell associated kinase)
- NRAS (NRAS proto-oncogene, GTPase)
- MYC (MYC proto-oncogene, bHLH transcription factor)
- KRAS (KRas proto-oncogene, GTPase)
- RAF1 (Raf-1 proto-oncogene, serine/threonine kinase)
- JUN (Jun proto-oncogene, AP-1 transcription factor subunit)
- CDC42 (cell division cycle 42)
- SRC (SRC proto-oncogene, non-receptor tyrosine kinase)
- BRAF (B-Raf proto-oncogene, serine/threonine kinase)
- TRAF2 (TNF receptor associated factor 2)
- HRAS (HRas proto-oncogene, GTPase)
- RAC1 (Rac family small GTPase 1)
- SHC1 (SHC adaptor protein 1)
- GRB2 (growth factor receptor bound protein 2)
- BAD (BCL2 associated agonist of cell death)

Study: PMC7782843
